GO term: neuron recognition
Species: Macaca mulatta
Database: Gene Ontology annotations
Description: The process in which a neuronal cell in a multicellular organism interprets its surroundings.
Identifier: GO:0008038
Synonyms: neuronal cell recognition
Parent terms: is a cell recognition; part of neuron development
Child terms with annotated genes: axonal fasciculation (9); synaptic target recognition (2); axon choice point recognition (4); dendrite self-avoidance (11)
Aspect: biological process
Evidence codes: IEA electronic annotation

Genes annotated directly (3):
- IGLON5 (IgLON family member 5): involved in, IEA
- OPCML (opioid binding protein/cell adhesion molecule like): involved in, IEA
- NTM (neurotrimin): involved in, IEA

Further genes annotated to more specific terms (26):
- ARHGAP35 (Rho GTPase activating protein 35)
- BSG (basigin)
- CDK5R1 (cyclin dependent kinase 5 regulatory subunit 1)
- CNTN2 (contactin 2)
- CRTAC1 (cartilage acidic protein 1)
- DSCAM (DS cell adhesion molecule)
- DSCAML1 (DS cell adhesion molecule like 1)
- EMB (embigin)
- EPHA4 (EPH receptor A4)
- EPHB2 (EPH receptor B2)
- EPHB3 (EPH receptor B3)
- GAP43 (growth associated protein 43)
- IGSF9 (immunoglobulin superfamily member 9)
- MEGF8 (multiple EGF like domains 8)
- MYPN (myopalladin)
- NCAM2 (neural cell adhesion molecule 2)
- NEXN (nexilin F-actin binding protein)
- NPTN (neuroplastin)
- PALLD (palladin, cytoskeletal associated protein)
- PLXND1 (plexin D1)
- ROBO1 (roundabout guidance receptor 1)
- ROBO2 (roundabout guidance receptor 2)
- ROBO3 (roundabout guidance receptor 3)
- ROBO4 (roundabout guidance receptor 4)
- RTN4 (reticulon 4)
- YWHAZ (tyrosine 3-monooxygenase/tryptophan 5-monooxygenase activation protein zeta)
